Organism: Homo sapiens
Source: Enrichr library InterPro Domains 2019
Set type: genes whose proteins contain a domain or belong to a family
Resource: https://www.ebi.ac.uk/interpro/

Genes (10):
ERVK-10, ERVK-11, ERVK-18, ERVK-19, ERVK-25, ERVK-6, ERVK-7, ERVK-8, HERVK_113, RNASEH1

Gene list: Ribonuclease H domain
